Organism: Caenorhabditis elegans
Source: Alliance of Genome Resources disease annotations
Evidence codes: IEA electronic annotation

Associated genes (7):
- let-60 (Ras protein let-60): implicated via orthology, IEA based on Kras (Mmu)
- ptp-2 (Tyrosine-protein phosphatase non-receptor type ptp-2): implicated via orthology, IEA based on PTPN11 (Hsa), Ptpn11 (Mmu), csw (Dme)
- sli-1 (E3 ubiquitin-protein ligase CBL): implicated via orthology, IEA based on CBL (Hsa)
- T04C9.1 (Rho GTPase-activating protein 26;SH3 domain-containing protein): implicated via orthology, IEA based on ARHGAP26 (Hsa)
- ver-3 (Tyrosine-protein kinase receptor ver-3): implicated via orthology, IEA based on Flt3 (Mmu)
- ver-4 (Tyrosine-protein kinase receptor ver-4): implicated via orthology, IEA based on Flt3 (Mmu)
- ver-1 (Protein ver-1): implicated via orthology, IEA based on Flt3 (Mmu)

Disease: juvenile myelomonocytic leukemia
A myelodysplastic/myeloproliferative neoplasm that is characterized by the uncontrolled growth of monocytes.
Identifier: DOID:0050458
Synonyms: JMML; juvenile chronic myelogenous leukemia; juvenile myelomonocytic leukemias
Parent terms: is a myelodysplastic/myeloproliferative neoplasm; is a myeloid leukemia
